serotonin secretion by platelet
Rattus norvegicus, Gene Ontology annotations

The regulated release of serotonin by a platelet or group of platelets.

Identifier: GO:0002554
Parent terms: is a serotonin secretion involved in inflammatory response; is a establishment of localization in cell; is a exocytic process; part of platelet degranulation
Aspect: biological process
Evidence codes: ISO sequence orthology; ISS sequence or structural similarity

Genes annotated directly (3):
- Fcer1g (Fc epsilon receptor Ig): involved in, ISO
- P2rx1 (purinergic receptor P2X 1): acts upstream of or within, ISO
- Syk (spleen associated tyrosine kinase): involved in, ISS; ISO
